# BIOCARTA_IL12_PATHWAY

Organism: Homo sapiens
Source: MSigDB C2, Enrichment Map gene sets

Genes (16):
CCR5, CD3D, CD3E, CD3G, CXCR3, ETV5, IFNG, IL12RB1, IL18, IL18R1, JUN, MAP2K6, MAPK14, MAPK8, STAT4, TYK2
